Organism: Homo sapiens
Source: Harmonizome dataset GWAS Catalog SNP-Phenotype Associations
Set type: phenotype
Association: gene-phenotype associations by manual GWAS curation
Measurement: genetic association by data aggregation from genome-wide association and other genetic association studies

Genes (12):
PSRC1 LPA TWIST1 SMARCA4 PHACTR1 ZC3HC1 ZPR1 TCF21 EDNRA PLPP3 CNNM2 WDR12

Set: Coronary artery disease or large artery stroke
Link: https://www.ebi.ac.uk/gwas/search?query=Coronary artery disease or large artery stroke
